Hepatitis C virus genotype 5 NS5A protein
Homo sapiens, Enrichr library Virus-Host PPI P-HIPSTer 2020

Set type: human proteins that interact, or are predicted to interact, with a virus or viral protein
Resource: http://phipster.org/

Genes (22):
YWHAG B2M AJUBA SFN FN1 GRB2 YWHAQ CDK2 BRCA1 YWHAH CSNK2A1 ATM ITGA4 PHKG2 STAT3 PXN YWHAZ STAT1 CTNNB1 YWHAE YWHAB SRC
